# tube formation

Organism: Macaca mulatta
Source: Gene Ontology annotations
Aspect: biological process
Evidence codes: IBA biological aspect of ancestor; IEA electronic annotation

Creation of the central hole of a tube in an anatomical structure through which gases and/or liquids flow.

Genes annotated directly (1):
- SDCCAG8 (SHH signaling and ciliogenesis regulator SDCCAG8): involved in, IEA; IBA

Genes annotated directly: involved in, IEA (5):
ATOH8 DAB2IP NOTCH1 VEGFA YWHAZ

Further genes annotated to more specific terms (33):
SIX1, IRX2, TGFB2, HES5, TGFB1, GRHL3, SEMA4C, MTHFD1L, PRICKLE1, MTHFD1, KDM2B, OSR1, VASP, HOXA1, FOLR1, BCL10, BMP4, LRP2, RALA, BMP7, PHACTR4, PLXNB2, NOG, A0A1D5QGH4, DEAF1,
GATA3, PTCH1, SOX9, IRX1, IRX3, FUZ, TRAF6, GREM1

Identifier: GO:0035148
Synonyms: tube lumen formation
Parent terms: is a anatomical structure formation involved in morphogenesis; part of tube morphogenesis
Child terms with annotated genes: tube closure (19); semicircular canal formation (1); epithelial tube formation (32)
